# X-linked sideroblastic anemia with ataxia

Organism: Danio rerio
Source: Alliance of Genome Resources disease annotations
Evidence codes: IEA electronic annotation

A sideroblastic anemia that is characterized by decreased production of hemoglobin and ataxia and has material basis in the mutation in the ABCB7 gene.

Associated genes (1):
- abcb7 (ATP binding cassette subfamily B member 7): implicated via orthology, IEA based on ABCB7 (Hsa); IEA based on ABCB7 (Hsa), ATM1 (Sce), abtm-1 (Cel)

Identifier: DOID:0050554
Synonyms: ABCB7-RELATED CONDITION; Anemia, sideroblastic, spinocerebellar ataxia; ASAT; Pagon Bird Detter syndrome; SCAX6; sex-linked hypochromic sideroblastic anemia
Parent terms: is a X-linked recessive disease; is a sideroblastic anemia; is a Spinocerebellar Ataxias
